Organism: Homo sapiens
Source: Rat Genome Database disease ontology annotations
Evidence codes: IAGP association of genotype and phenotype

Genes annotated directly (1):
- PDCD1 (programmed cell death 1): IAGP from ClinVar; IAGP from OMIM

Disease: infantile onset multisystem autoimmune disease 4
An infantile onset multisystem autoimmune disease characterized by onset of various autoimmune diseases in early childhood that has material basis in homozygous mutation in the PDCD1 gene on chromosome 2q37.
Identifier: DOID:0061163
Synonyms: AIMTBS; autoimmune disease with susceptibility to mycobacterium tuberculosis
Parent terms: is a autosomal recessive disease; is a infantile onset multisystem autoimmune disease; is a tuberculosis
